resistance to chemicals: decreased (hydrogen peroxide | zingerone)
Saccharomyces cerevisiae S288C, Saccharomyces Genome Database phenotype annotations

Parent terms: is a resistance to chemicals: decreased

Genes whose perturbation gives this phenotype (1):
- TSA1 (thioredoxin peroxidase TSA1): null, classical genetics PMID:16463173
